Organism: Homo sapiens
Source: BloodGen3 blood transcription modules
Method: co-expression across 16 blood transcriptome conditions

Genes (17):
C21orf91 DDX54 DDX59 DMWD IL2RG MAPK9 MRPL12 OGFOD3 RABL3 SCARB1 SMARCB1 SUCLA2 TM2D2 TMEM267 TRAPPC9 VRK2 ZBTB2

Module: M16.105
Module aggregate: A6
